Organism: Homo sapiens
Source: DisGeNET, all sources
Class: Disease or Syndrome

Score 0.3 or more (1):
IL36RN

Score below 0.1, mostly text-mined (17):
- IL1B (interleukin 1 beta)
- CARD14 (caspase recruitment domain family member 14)
- IL1A (interleukin 1 alpha)
- IL17A (interleukin 17A)
- IL36R (interleukin 36 receptor)
- PI3 (peptidase inhibitor 3)
- TNF (tumor necrosis factor)
- IL22 (interleukin 22)
- AP1S3 (adaptor related protein complex 1 subunit sigma 3)
- LDHA (lactate dehydrogenase A)
- MOG (myelin oligodendrocyte glycoprotein)
- TLR3 (toll like receptor 3)
- TNFAIP3 (TNF alpha induced protein 3)
- TNIP1 (TNFAIP3 interacting protein 1)
- IL23A (interleukin 23 subunit alpha)
- NOD2 (nucleotide binding oligomerization domain containing 2)
- IL38 (interleukin 38)

Disease: Pustular psoriasis
UMLS: C0152081
